# daf-3 (Smad protein daf-3)

Organism: Caenorhabditis elegans
Source: TransmiR v3, literature

Activated microRNAs (4):
- cel-let-7: PMID 18794350
- cel-mir-241: PMID 18794350
- cel-mir-48: PMID 18794350
- cel-mir-84: PMID 18794350
